# skeletal muscle fiber atrophy

Organism: Mus musculus
Source: Mouse Genome Informatics, Mammalian Phenotype annotations of single-gene genotypes

acquired diminution of the size of skeletal muscle fibers associated with wasting as from death and reabsorption of cells, diminished cellular proliferation, decreased cellular volume, pressure, ischemia, malnutrition, reduced function or malfunction, or hormonal changes; occurs with age, immobilization, weightlessness, malnutrition or denervation

Genes whose perturbation gives this phenotype (29):
- Als2 (alsin Rho guanine nucleotide exchange factor): Als2<tm1Jei>/Als2<tm1Jei> PMID:16321985
- Ar (androgen receptor): Ar<tm4(AR)Dmr>/Y PMID:16981011
- Asah1 (N-acylsphingosine amidohydrolase 1): Asah1<tm1.2Geno>/Asah1<tm1.2Geno> PMID:29908121
- Barx2 (BarH-like homeobox 2): Barx2<tm1Rsd>/Barx2<tm1Rsd> PMID:22076929
- Bub1b (BUB1B, mitotic checkpoint serine/threonine kinase): Bub1b<tm1Jvd>/Bub1b<tm3.1Jvd> PMID:31738183; Bub1b<tm1Jvd>/Bub1b<tm1Jvd> PMID:31738183
- Cfap276 (cilia and flagella associated protein 276): Cfap276<em2.1Fuxi>/Cfap276<+> PMID:32592472; Cfap276<em2.1Fuxi>/Cfap276<em2.1Fuxi> PMID:32592472
- Chat (choline O-acetyltransferase): Chat/Slc18a3<tm1.1Vpra>/Chat/Slc18a3<tm1.1Vpra> PMID:19635813
- Clcc1 (chloride channel CLIC-like 1): Clcc1<m1J>/Clcc1<m1J> PMID:25698737
- Col13a1 (collagen, type XIII, alpha 1): Col13a1<tm3.1Pih>/Col13a1<tm3.1Pih> PMID:28369367
- Des (desmin): Des<tm1Cba>/Des<tm1Cba> PMID:18490514
- Dmd (dystrophin, muscular dystrophy): Dmd<mdx>/Dmd<mdx> PMID:26566673
- Ighmbp2 (immunoglobulin mu DNA binding protein 2): Ighmbp2<nmd-2J>/Ighmbp2<nmd-2J> PMID:15069027; Ighmbp2<em1Cx>/Ighmbp2<em1Cx> PMID:36413117
- Itga7 (integrin alpha 7): Itga7<tm1Umr>/Itga7<tm1Umr> PMID:9354797
- Lamc1 (laminin, gamma 1): Lamc1<tm1Strl>/Lamc1<tm1.2Strl> PMID:22767514
- Ldb3 (LIM domain binding 3): Ldb3<tm2Chen>/Ldb3<tm2Chen> PMID:12499364; Ldb3<tm3Chen>/Ldb3<tm3Chen> PMID:12499364
- Lmod3 (leiomodin 3 (fetal)): Lmod3<Tn(pb-Act-RFP)1.1Zhu>/Lmod3<Tn(pb-Act-RFP)1.1Zhu> PMID:26035871
- Morc2a (microrchidia 2A): Morc2a<em1Snupy>/Morc2a<+> PMID:34695197
- Myh4 (myosin, heavy polypeptide 4, skeletal muscle): Myh4<tm1Lnwd>/Myh4<tm1Lnwd> PMID:11171584
- Plaa (phospholipase A2, activating protein): Plaa<em1Pmi>/Plaa<em1Pmi> PMID:28413018
- Slc18a3 (solute carrier family 18 (vesicular monoamine), member 3): Chat/Slc18a3<tm1.1Vpra>/Chat/Slc18a3<tm1.1Vpra> PMID:19635813
- Slc6a8 (solute carrier family 6 (neurotransmitter transporter, creatine), member 8): Slc6a8<tm1e(KOMP)Wtsi>/Y PMID:30013483
- Tcap (titin-cap): Tcap<tm1Mkc>/Tcap<tm1Mkc> PMID:20233748
- Tnnt1 (troponin T1, skeletal, slow): Tnnt1<tm1Jin>/Tnnt1<tm1Jin> PMID:24445317; Tnnt1<tm1.2Jin>/Tnnt1<tm1.2Jin> PMID:24445317
- Ttn (titin): Ttn<tm1.1Hgra>/Ttn<tm1.1Hgra> PMID:24470489
- Ttpa (tocopherol (alpha) transfer protein): Ttpa<tm1Hsz>/Ttpa<tm1Hsz> PMID:11752462
- Vapb (vesicle-associated membrane protein, associated protein B and C): Vapb<tm1.1Tsud>/Vapb<tm1.1Tsud> PMID:26362257
- Vegfa (vascular endothelial growth factor A): Vegfa<tm2Pec>/Vegfa<tm2Pec> PMID:11381259
- Wasf1 (WASP family, member 1): Wasf1<Gt(VICTR37)1Kwak>/Wasf1<Gt(VICTR37)1Kwak> PMID:12716942
- Zfp106 (zinc finger protein 106): Zfp106<tm1a(KOMP)Wtsi>/Zfp106<tm1a(KOMP)Wtsi> PMID:26604141; Zfp106<em1Blk>/Zfp106<em1Blk> PMID:28072389; Zfp106<tm1b(KOMP)Wtsi>/Zfp106<tm1b(KOMP)Wtsi> PMID:28072389

Identifier: MP:0009413
Parent terms: is a decreased skeletal muscle fiber size; is a skeletal muscle atrophy
